Organism: Xenopus laevis
Source: Gene Ontology annotations
Aspect: molecular function
Evidence codes: IEA electronic annotation

Genes annotated directly (1):
- abcd3.S (ATP binding cassette subfamily D member 3 S homeolog): enables, IEA

GO term: long-chain fatty acid transmembrane transporter activity
Enables the transfer of a long-chain fatty acid from one side of a membrane to the other. A long-chain fatty acid has an aliphatic tail containing 13 to 22 carbons.
Identifier: GO:0005324
Parent terms: is a fatty acid transmembrane transporter activity
